TFAP2D (Homo sapiens): relations recorded in MSigDB transcription factor motif sets

TFAP2D has its expression controlled by ALX1; AR; ATP12A; CEBPA; CEBPG; CUX1; DDIT3; FOXA1; FOXO4; GATA1; GATA2; GATA4; GATA6; HOXA4; HOXA5; HSF1; HSF2; KAT2B; LHX3; MAFG; MEIS1; NFE2L1; NR3C1; POU1F1; POU2F1.
TFAP2D has its expression controlled by POU3F2; POU6F1; PTF1A; SMAD3; SRF; TAL1; TCF3; TCF4; TRAF4; VDR; VSX1; ZEB1.